glucuronokinase activity
Arabidopsis thaliana, Gene Ontology annotations

Catalysis of the reaction: D-glucuronate + ATP = 1-phospho-alpha-D-glucuronate + ADP + 2 H+.

Identifier: GO:0047940
Parent terms: is a kinase activity; is a phosphotransferase activity, alcohol group as acceptor
Aspect: molecular function
Evidence codes: IDA direct assay; IEA electronic annotation

Genes annotated directly (2):
- AT5G14470 (GHMP kinase family protein): enables, IEA
- GLCAK (glucuronokinase G): enables, IDA PMID:19951951; IEA
